# magnesium:sodium antiporter activity

Organism: Rattus norvegicus
Source: Gene Ontology annotations
Aspect: molecular function
Evidence codes: ISO sequence orthology; ISS sequence or structural similarity

Catalysis of the reaction: Na+(in) + Mg2+(out) = Na+(out) + Mg2+(in).

Genes annotated directly (2):
- Slc41a1 (solute carrier family 41 member 1): enables, ISO
- Slc41a3 (solute carrier family 41, member 3): enables, ISS; ISO

Identifier: GO:0061768
Parent terms: is a sodium ion transmembrane transporter activity; is a magnesium ion transmembrane transporter activity; is a metal cation:monoatomic cation antiporter activity
